# familial hemiplegic migraine

Organism: Xenopus tropicalis
Source: Alliance of Genome Resources disease annotations
Evidence codes: IEA electronic annotation

A migraine with aura that is characterized by temporary numbness or weakness, often affecting one side of the body (hemiparesis). Additional features of an aura can include difficulty with speech, confusion, and drowsiness.

Associated genes (6):
- atp1a1 (ATPase Na+/K+ transporting subunit alpha 1): implicated via orthology, IEA based on Atpα (Dme)
- cacna1a (calcium channel, voltage-dependent, P/Q type, alpha 1A subunit): implicated via orthology, IEA based on Cacna1a (Mmu)
- atp4a (ATPase H+/K+ transporting subunit alpha): implicated via orthology, IEA based on Atpα (Dme)
- atp1a2 (ATPase, Na+/K+ transporting, alpha 2 polypeptide): implicated via orthology, IEA based on Atpα (Dme)
- atp12al (ATPase, H+/k+ transporting, nongastric, alpha polypeptide like): implicated via orthology, IEA based on Atpα (Dme)
- atp1a3 (ATPase, Na+/K+ transporting, alpha 3 polypeptide): implicated via orthology, IEA based on Atpα (Dme)

Further genes annotated to more specific terms (2):
- cacna1e (calcium channel, voltage-dependent, R type, alpha 1E subunit)
- scn1a (sodium channel, voltage gated, type I alpha subunit)

Identifier: DOID:0060178
Synonyms: familial hemiplegic migraines
Parent terms: is a migraine with aura
Child terms with annotated genes: familial hemiplegic migraine 1 (2); familial hemiplegic migraine 2 (1); familial hemiplegic migraine 3 (1)
